# regulation of stem cell division

Organism: Arabidopsis thaliana
Source: Gene Ontology annotations
Aspect: biological process
Evidence codes: IMP mutant phenotype

Any process that modulates the frequency, rate or extent of stem cell division.

Genes annotated directly (1):
- CTR1 (Protein kinase superfamily protein): acts upstream of or within, IMP PMID:17656722

Identifier: GO:2000035
Synonyms: regulation of stem cell renewal
Parent terms: is a regulation of cell division
Regulates: regulates stem cell division
